Organism: Bos taurus
Source: Gene Ontology annotations
Aspect: biological process
Evidence codes: IEA electronic annotation

Genes annotated directly (2):
- NIPBL (NIPBL cohesin loading factor): involved in, IEA
- A0AAF6ZDH4: involved in, IEA

GO term: cellular response to X-ray
Any process that results in a change in state or activity of a cell (in terms of movement, secretion, enzyme production, gene expression, etc.) as a result of X-ray radiation. An X-ray is a form of electromagnetic radiation with a wavelength in the range of 10 nanometers to 100 picometers (corresponding to frequencies in the range 30 PHz to 3 EHz).
Identifier: GO:0071481
Synonyms: cellular response to X-ray radiation stimulus
Parent terms: is a response to X-ray; is a cellular response to ionizing radiation
